enlarged corneocyte envelope
Mus musculus, Mouse Genome Informatics, Mammalian Phenotype annotations of single-gene genotypes

increased size of the electron-dense layer of highly transglutaminase cross-linked protein that is deposited on the inner surface of the plasma membrane of corneocytes in the outermost layers of the epidermis

Identifier: MP:0009595
Synonyms: enlarged cornified envelope; enlarged subplasmalemmal dense zone; increased corneocyte envelope size
Parent terms: is a abnormal corneocyte envelope morphology

Genes whose perturbation gives this phenotype (1):
- St14 (suppression of tumorigenicity 14 (colon carcinoma)): St14<tm2Bug>/St14<tm2Bug> PMID:14638864; St14<tm1Bug>/St14<tm1Bug> PMID:14638864
